Organism: Candida albicans SC5314
Source: Gene Ontology annotations
Aspect: biological process
Evidence codes: IBA biological aspect of ancestor

Genes annotated directly (2):
- CAALFM_C502040WA (protoheme IX farnesyltransferase): involved in, IBA
- COX15 (Cox15p): involved in, IBA

GO term: heme A biosynthetic process
The chemical reactions and pathways resulting in the formation of heme A, a derivative of heme found in cytochrome aa3.
Identifier: GO:0006784
Synonyms: haem A biosynthesis; haem A biosynthetic process; heme A anabolism; heme A biosynthesis; heme A formation; heme A synthesis
Parent terms: is a heme biosynthetic process
